Organism: Mus musculus
Source: Alliance of Genome Resources disease annotations
Evidence codes: IEA electronic annotation

Associated genes (1):
- Tusc3 (tumor suppressor candidate 3): implicated via orthology, IEA based on TUSC3 (Hsa)

Disease: autosomal recessive intellectual developmental disorder 7
An autosomal recessive intellectual developmental disorder that has material basis in homozygous mutation in the TUSC3 gene on chromosome 8p22.
Identifier: DOID:0081183
Synonyms: intellectual developmental disorder 22; INTELLECTUAL DISABILITY, AUTOSOMAL RECESSIVE 7; mental retardation, autosomal recessive 22; mental retardation, autosomal recessive 7; MRT22; MRT7
Parent terms: is a autosomal recessive intellectual developmental disorder
